GO term: gamma-aminobutyric acid transmembrane transporter activity
Species: Gallus gallus
Database: Gene Ontology annotations
Description: Enables the transfer of gamma-aminobutyric acid from one side of a membrane to the other. Gamma-aminobutyric acid is 4-aminobutyrate (GABA).
Identifier: GO:0015185
Synonyms: 4-aminobutanoate transporter activity; 4-aminobutyrate transporter activity; GABA transporter activity
Parent terms: is a amino acid transmembrane transporter activity; is a carboxylic acid transmembrane transporter activity
Child terms with annotated genes: gamma-aminobutyric acid:sodium:chloride symporter activity (6); gamma-aminobutyric acid:proton antiporter activity (1)
Aspect: molecular function
Evidence codes: IEA electronic annotation

Genes annotated directly (2):
- SLC6A6 (solute carrier family 6 member 6): enables, IEA
- SLC6A1 (solute carrier family 6 member 1): enables, IEA

Further genes annotated to more specific terms (5):
SLC32A1, SLC6A11, SLC6A12, SLC6A13, SLC6A8
